# RP11-195M16.3

Organism: Homo sapiens
Source: miEAA, NPInter mature

microRNAs (3):
- hsa-miR-138-2-3p
- hsa-miR-22-3p
- hsa-miR-670-5p
